lipase binding
Bos taurus, Gene Ontology annotations

Binding to a lipase.

Identifier: GO:0035473
Parent terms: is a enzyme binding
Aspect: molecular function
Evidence codes: IBA biological aspect of ancestor; IEA electronic annotation

Genes annotated directly (1):
- LRPAP1 (LDL receptor related protein associated protein 1): enables, IBA

Genes annotated directly: enables, IEA (6):
- APOA5 (apolipoprotein A5)
- ANGPTL4 (angiopoietin like 4)
- APOB (apolipoprotein B)
- PLIN5 (perilipin 5)
- APOH (apolipoprotein H)
- CLPS (colipase)
